microRNA set: regulation of oxidative stress-induced neuron intrinsic apoptotic signaling pathway (GO:1903376)
Species: Rattus norvegicus
Database: miEAA, GO Annotations indirect mature

microRNAs (2):
- rno-miR-7a-5p
- rno-miR-7b
